Transcription factor: MSX2 (msh homeobox 2)
Species: Homo sapiens
Database: ChEA3, ARCHS4 co-expression library
Content: the 300 genes whose expression follows the factor's most closely across public RNA-seq samples

Co-expressed genes (300):
SP6, ERVV-2, ERVV-1, PGF, BAMBI, CGA, HAND1, DLX3, TFAP2C, LGALS16, KRT18, MSX2P1, GATA3, CCNE1, TEAD3, KRT8, TBX3, SPTSSB, VGLL1, OVOL1, CTSV, FOXA1, PRR9, XAGE2, GRHL2,
AXIN2, RBBP8NL, ESRP2, CDH1, ZNF217, GREM2, MRGPRX1, KRT19, IGSF3, DACT2, KANK4, KLRG2, SPINT1, ADAMTS19, ERVFRD-1, DAG1, NLRP2, FREM2, LRATD2, RAD23B, ID1, EPHB4, NR2F6, CCKBR, ISM2,
JPT2, PPM1D, SMARCD2, MYBL2, GRHL3, PTPRU, DCPH1, HOXC13, ZNF703, GRHL1, PSMD6, HSPB1, SLC5A6, DNAJC15, DLX4, XAGE3, STARD10, BMP7, RAB15, TRIM37, DNMT3L, CDC42BPG, MPZL1, ISYNA1, CGB8,
CGB3, AMOT, CRYBG2, AMOTL2, JUP, HNRNPAB, KRT80, IRS1, FKBP4, SOX17, GSE1, GRAMD2A, STS, WLS, XBP1, TINAGL1, HSD3B1, NECTIN2, ESRP1, MDK, NCOA3, HSPB8, CRABP2, RPS6KB1, DLG5,
SACK1H, RAB25, GATA2, AP1S1, AKT1, TMEM64, FOXO6, TPBG, GATA6, SAPCD2, SLC13A4, CSDE1, SLC3A2, VWA1, NFE2L3, PAGE4, OPN3, DVL3, GNAT3, TRIM28, KAT14, ATP6V1C2, SACK1B, H2AX, CLDN6,
COLEC12, FBN2, BMP4, PKP2, TFAP2A, STC2, PRTG, LAPTM4B, WNT6, DKK1, PHLDA3, EPN3, DCAF4L1, CGB5, BRIP1, WNT3A, PDIA3, VANGL1, BSG, UBFD1, LSR, GPR32, TRIML1, NKX1-2, S100A13,
PFDN4, AP1M2, CLTC, COL4A5, RPLP0, CBX3, ALYREF, PRMT6, HIC2, GPR78, SLC1A5, GTF3C4, JADE3, CPZ, NR2F2, SERPINH1, BCAS3, WDR5, SF3B4, IGF2BP1, ATP6V1B1, TMEM54, CACNG4, SPTSSA, LRRC59,
PTK7, BCL9L, NRAS, GJA5, SKP2, TEAD4, LMNB2, DDB1, GLO1, CORO1B, SMAD6, ID3, CGB7, TRIP6, DOK4, SEMA3C, SMAGP, APPBP2, CYP11A1, NHSL3, GIPC1, RHBDF1, TEAD2, GNPNAT1, RHOBTB3,
GID8, PHB1, LAMA1, BTF3, EIF3B, CTNNA1, TMED2, SAMD11, PTPRF, SH3GLB2, MUC15, GREB1L, RACGAP1, ZNF503, MAZ, LLGL2, ZNF664, LYPD6, MEX3D, USP32, PRLR, FOXC1, SPINT2, SPDEF, LAMB1,
PHLDA2, PKP3, EIF3C, CYP2AC1P, MEST, SLC2A1, ERVW-1, NET1, ATP5F1E, SLC2A3, CBX2, SAE1, PPP4C, SULF2, HNRNPF, DSG2, SLC9A1, HPGD, F11R, ANGPT4, CYP19A1, RAN, TENM3, AIF1L, EPS8L1,
ZNF512B, SGPP1, COL26A1, VTCN1, NME2, RCN1, PRDX1, CYB561, FIBCD1, WWC1, EIF4G1, HDGF, PRSS8, KDELR1, DARS2, LAPTM4A, RHOU, PPIC, PAPOLA, SSH3, LAMA5, NECTIN4, HMGB3, RPS17, HDLBP,
HOXC11, ACKR3, PAIP1, TSPAN15, ZNRF3, PLS3, CCDC85C, CDCA4, MAGEA8, ARL5B, RPL8, MRPL12, RPL12, CCNB1, HEATR6, RPS2, TMEM132A, ARID3A, FUBP3, DSP, AREG, ADRA2C, USP43, TENT5B, LGR4
